# Leukemia_Montesinos-Rongen08_12genes

Organism: Homo sapiens
Source: GeneSigDB
Tissue: Leukemia
Study organism: Human
Platform: affy_HG-U95Av2
Source paper: PMID 17989719, SuppTableS2a1

SuppTable S2a Gene List of Cluster 1 (cluster of genes associated with PCNSL identified by unsupervised analysis); genes not expressed in B cells except for LCK

Genes (12):
- CCL5 (C-C motif chemokine ligand 5)
- CD3D (CD3 delta subunit of T-cell receptor complex)
- CXCL12 (C-X-C motif chemokine ligand 12)
- CXCL9 (C-X-C motif chemokine ligand 9)
- FGL2 (fibrinogen like 2)
- GZMA (granzyme A)
- GZMK (granzyme K)
- GZMM (granzyme M)
- IL32 (interleukin 32)
- ITK (IL2 inducible T cell kinase)
- LCK (LCK proto-oncogene, Src family tyrosine kinase)
- SH2D1A (SH2 domain containing 1A)
